Organism: Homo sapiens
Source: Gene Ontology annotations
Aspect: molecular function
Evidence codes: IBA biological aspect of ancestor; IDA direct assay; IEA electronic annotation

Genes annotated directly (3):
- PON2 (paraoxonase 2): enables, IDA PMID:15772423; IEA; IBA
- PON3 (paraoxonase 3): enables, IDA PMID:15772423; IEA; IBA
- PON1 (paraoxonase 1): enables, IDA PMID:15772423; IEA; IBA

GO term: acyl-L-homoserine-lactone lactonohydrolase activity
Catalysis of the reaction: H2O + an N-acyl-L-homoserine lactone = H+ + an N-acyl-L-homoserine.
Identifier: GO:0102007
Parent terms: is a lactonohydrolase activity
